microRNA set: ST6GAL1
Species: Homo sapiens
Database: miEAA, NPInter mature

microRNAs (9):
- hsa-miR-1291
- hsa-miR-3199
- hsa-miR-21-3p
- hsa-miR-1253
- hsa-miR-876-3p
- hsa-miR-3170
- hsa-miR-548p
- hsa-miR-331-3p
- hsa-miR-1258
